# 2-iminobutanoate/2-iminopropanoate deaminase activity

Organism: Xenopus laevis
Source: Gene Ontology annotations
Aspect: molecular function
Evidence codes: IEA electronic annotation

Catalyzes the hydrolytic deamination of imine intermediates formed by several types of pyridoxal-5'-phosphate-dependent dehydratases, such as EC 4.3.1.19 and EC 4.3.1.17.

Genes annotated directly (2):
- rida.S (reactive intermediate imine deaminase A homolog S homeolog): enables, IEA
- rida.L (reactive intermediate imine deaminase A homolog L homeolog): enables, IEA

Identifier: GO:0120241
Parent terms: is a deaminase activity
